Organism: Homo sapiens
Source: miEAA, HMDD precursor

microRNAs (49):
hsa-mir-584 hsa-mir-28 hsa-mir-496 hsa-mir-22 hsa-mir-2110 hsa-mir-132 hsa-mir-144 hsa-mir-338 hsa-mir-638 hsa-mir-148b hsa-mir-146b hsa-let-7g hsa-let-7d hsa-mir-200a hsa-mir-106b hsa-mir-93 hsa-mir-504 hsa-let-7a-5p hsa-mir-186 hsa-mir-148a hsa-mir-34a hsa-mir-15a hsa-mir-27b hsa-mir-451a hsa-mir-15b
hsa-mir-26b hsa-let-7b hsa-mir-223 hsa-mir-221 hsa-let-7f-5p hsa-mir-342 hsa-mir-532 hsa-mir-130a hsa-mir-136 hsa-mir-155 hsa-mir-30b hsa-mir-96 hsa-mir-182 hsa-mir-425 hsa-mir-206 hsa-mir-23a hsa-mir-183 hsa-mir-141 hsa-mir-151b hsa-mir-146a hsa-mir-130b hsa-mir-331 hsa-let-7i hsa-mir-151a

microRNA set: Amyotrophic Lateral Sclerosis
